Gene group: Jak family tyrosine kinases (JAK)
Species: Homo sapiens
Database: HGNC gene groups
Description: References: PMID:15575979.
Identifier: HGNC group 1459
Parent terms: subgroup of Non-receptor tyrosine kinases

Members (4):
JAK1, JAK2, JAK3, TYK2
